Organism: Homo sapiens
Source: Gene Ontology annotations
Aspect: biological process
Evidence codes: IDA direct assay; IEA electronic annotation

Genes annotated directly (8):
- CDKN1A (cyclin dependent kinase inhibitor 1A): involved in, IEA
- JADE2 (jade family PHD finger 2): involved in, IDA PMID:16387653; IEA
- ING4 (inhibitor of growth family member 4): involved in, IDA PMID:16387653
- JADE1 (jade family PHD finger 1): involved in, IDA PMID:16387653; IEA
- ING5 (inhibitor of growth family member 5): involved in, IDA PMID:16387653
- MEAF6 (MYST/Esa1 associated factor 6): involved in, IDA PMID:16387653
- JADE3 (jade family PHD finger 3): involved in, IDA PMID:16387653; IEA
- KAT7 (lysine acetyltransferase 7): involved in, IDA PMID:16387653

Shown not to apply (2):
- TOM1L1 (target of myb1 like 1 membrane trafficking protein): involved in, IDA PMID:16479011
- PDGFA (platelet derived growth factor subunit A): involved in, IDA PMID:11788434; IDA PMID:19019919

Complexes and other annotated entities (6):
- HBO1-4.3 histone acetyltransferase complex: involved in, IDA PMID:16387653
- HBO1-5.1 histone acetyltransferase complex: involved in, IDA PMID:16387653
- HBO1-4.1 histone acetyltransferase complex: involved in, IDA PMID:16387653
- HBO1-5.3 histone acetyltransferase complex: involved in, IDA PMID:16387653
- HBO1-4.2 histone acetyltransferase complex: involved in, IDA PMID:16387653
- HBO1-5.2 histone acetyltransferase complex: involved in, IDA PMID:16387653

Further genes annotated to more specific terms (72):
SMG6, HNRNPD, NAT10, TERF1, NOX4, XRN1, TERF2, RFC4, RFC5, HNRNPC, WRAP53, RFC2, TNKS, DKC1, ACD, POT1, TNKS2, ANKRD1, DCP2, CHTF18, NPPC, ATR, HGF, PARP3, SMG5,
TINF2, USP1, KCNK2, PINX1, DUSP1, CCT7, PRKD2, TCP1, NAF1, CCT8, CCNA2, CTNNB1, TEN1, GNL3L, TNF, PIF1, VEGFA, DSCC1, HNRNPA1, HSP90AA1, RFC3, HTR2A, FGFR4, PTGES3, ATM,
SMOC2, CTC1, DACH1, HNRNPU, STN1, PML, EXOSC10, POLG2, CCT5, CCT4, CCT6A, PDGFB, FGF2, CHTF8, CCT3, NIBAN2, PDGFRB, FBXO4, TENT4B, TP53, CCT2, PARN

GO term: regulation of DNA biosynthetic process
Any process that modulates the frequency, rate or extent of DNA biosynthetic process.
Identifier: GO:2000278
Synonyms: regulation of DNA anabolism; regulation of DNA biosynthesis; regulation of DNA formation; regulation of DNA synthesis
Parent terms: is a regulation of macromolecule biosynthetic process; is a regulation of DNA metabolic process
Regulates: regulates DNA biosynthetic process
Child terms with annotated genes: regulation of telomere maintenance via telomerase (45); regulation of error-prone translesion synthesis (1); negative regulation of DNA biosynthetic process (29); positive regulation of DNA biosynthetic process (44)
